Organism: Homo sapiens
Source: Harmonizome dataset COSMIC Cell Line Gene Mutation Profiles
Set type: cell line
Association: gene-cell line associations by mutation of gene in cell line
Measurement: gene mutation by data aggregation

Genes (272):
ABCA2, ACTL8, ADAMTS14, ADAMTS16, ADAMTS18, ADAMTSL2, ADGRL2, ADGRV1, AHNAK, AHNAK2, AKAP4, ANKRD18A, ANKRD36, AP4E1, APBB2, APC, ARFGAP1, ARFGEF3, ARHGAP12, ARHGAP21, ARHGEF17, ARSD, ASPM, BEST3, BEST4,
BLTP2, BPNT1, CABS1, CACNA1I, CAPN11, CCDC40, CCL27, CCNB2, CCPG1, CCT2, CDK11A, CDK11B, CEACAM19, CES5A, CHD6, CHL1, CHRM5, CLCN3, COL12A1, COL19A1, COL5A1, CPAP, CRYBG3, CSF1R, CYP24A1,
CYP3A7, CYP46A1, DAXX, DCD, DDX42, DENND2A, DEPDC7, DHX8, DNM1, DOP1A, DPY19L4, DSCAML1, DTNB, EHMT1, EML5, ENTPD2, EPHA3, ERCC1, ERCC6, ESYT1, EXOC3, EXTL3, FAH, FAM120A, FAM13B,
FAM171B, FANCG, FBXO33, FGFR3, FLOT1, FOXO1, FTH1P19, GABRA3, GABRB2, GALK1, GALNT5, GATM, GCNT4, GDF9, GFUS, GLYR1, GNAO1, GOLGA8R, GPR143, GPR180, GSTA2, HAO1, HCAR3, HDAC7, HEATR5B,
HEPACAM2, HERC5, HIPK3, HIRIP3, HIVEP3, HLA-C, HNRNPA2B1, HOMER2, HOXA3, HPX, IFT70B, IGSF8, IHO1, IL27RA, INTS8, IRAK3, IRGQ, KAT2B, KCNQ2, KDM6A, KIAA1671, KIF13A, KIF18A, KIF26A, KIF26B,
KLHL4, KRTAP27-1, KRTAP5-2, LAMA4, LARP6, LARP7, LHFPL3, LOXHD1, LRP1B, LYN, LYST, MAD2L2, MAP1B, MAPKAP1, MCF2L2, MEIS1, MKNK1, MMP13, MMP24, MMP26, MPO, MS4A1, MUC12, MUC4, MUC5AC,
MUC5B, MYH14, MYO10, MYO6, MYOCD, NACAD, NAV3, NEB, NOL6, NOS1, NOX4, NRAP, NUP205, NUP210L, NXPE3, OR1D2, OR2C1, OR5L1, OR5M8, OR9I1, ORM1, OXCT2, PABPC3, PAPOLA, PCLO,
PDE12, PDE6A, PEX13, PGBD5, PHF2, PHRF1, PKD1, PKHD1, PLA2G4E, PLPPR1, PLXDC2, POLR2A, POLR3A, POM121L4P, PPFIA2, PPFIBP1, PPIL4, PPRC1, PRAMEF11, PRDM11, PRDM16, PRELID3B, PRR23C, PRRC2A, PTK2B,
PTPRB, PTPRH, QSOX2, RBP3, REC8, RET, RETSAT, RFTN2, RGS3, RIF1, RNF175, RTL1, SCN10A, SCN3A, SCN8A, SELE, SHROOM3, SIPA1L2, SLC38A6, SLC7A5, SLITRK2, SMARCA1, SMG6, SMYD4, SOX6,
SPAG9, STRIP2, SUN3, SYCP2, TAS1R1, TASP1, TCN1, TDRD12, TENM1, TGFBRAP1, TMEM132D, TMEM201, TMEM212, TMOD4, TNK2, TOB1, TP53, TRIM38, TRIM74, TRMT10A, TRPC1, TTN, TUBAL3, TUBGCP6, TVP23B,
UBE2J2, UCP2, UGGT1, UGT2B10, UGT2B4, URB2, USP24, UTP6, VDAC3, VPS16, VPS8, VSIG4, VWA5B1, XRCC1, ZC3H3, ZFHX2, ZNF208, ZNF598, ZNF610, ZNF628, ZNF746, ZNF80

Gene set: CAL-120
disease: adenocarcinoma, breast (Cell Line Ontology, CLO_0002179)
